uracil DNA N-glycosylase activity
Candida albicans SC5314, Gene Ontology annotations

Catalysis of the cleavage of the N-C1' glycosidic bond between the damaged DNA base and the deoxyribose sugar, releasing a free base and leaving an apyrimidinic (AP) site. Enzymes with this activity recognize and remove uracil bases in DNA that result from the deamination of cytosine or the misincorporation of dUTP opposite an adenine.

Identifier: GO:0004844
Synonyms: uracil-DNA glycosylase activity
Parent terms: is a deaminated base DNA N-glycosylase activity
Aspect: molecular function
Evidence codes: IBA biological aspect of ancestor

Genes annotated directly (2):
- CAALFM_C306400CA (uracil-DNA glycosylase): enables, IBA
- CAALFM_C306530WA (uncharacterized protein): enables, IBA
